Organism: Homo sapiens
Source: MSigDB 2026.2.Hs, Reactome pathways

Members (18):
SULT1A3 SULT2B1 PODXL2 TPST1 SULT1A1 SULT1A2 BPNT1 SULT2A1 SULT1C2 SULT1E1 ABHD14B BPNT2 SULT1C4 SULT1B1 SULT4A1 TPST2 SULT6B1 SULT1A4

Gene list: REACTOME_CYTOSOLIC_SULFONATION_OF_SMALL_MOLECULES
Cytosolic sulfonation of small molecules
Exact source: R-HSA-156584
